Soft tissue sarcoma
Homo sapiens, Human Phenotype Ontology gene annotations

A type of sarcoma (A connective tissue neoplasm formed by proliferation of mesodermal cells) that develops from soft tissues like fat, muscle, nerves, fibrous tissues, blood vessels, or deep skin tissues.

Identifier: HP:0030448
Synonyms: Soft tissue sarcomas
Parent terms: is a Sarcoma
Child terms with annotated genes: Rhabdomyosarcoma (21); Fibroma (70); Alveolar soft part sarcoma (1); Synovial sarcoma (1); Leiomyosarcoma (31); Fibrosarcoma (4); Malignant peripheral nerve sheath tumor (4); Angiosarcoma (2)

Genes with this phenotype in their diseases (1):
- TP53 (tumor protein p53): Li-Fraumeni syndrome (OMIM:151623)

Further genes annotated to more specific terms (115):
ABCA5, AKT1, ALK, ANTXR2, APC, ASPSCR1, ATP6V1B2, AURKA, AXIN2, BAP1, BAX, BRAF, BUB1, BUB1B, BUB3, CASP10, CCND1, CDC73, CDKN1B, CDKN2A, CDKN2B, CEP57, CHEK2, COL1A1, COL4A5,
COL4A6, CTNNB1, DCC, DHCR24, DICER1, DLC1, ELMO2, EP300, EPCAM, EPHB4, FAM20A, FAM20C, FAS, FASLG, FGFR3, FH, FLCN, FLNA, FLT4, FOXC2, FOXO1, HRAS, IFNG, IL6ST, KCNH1,
KCNN3, KEAP1, KIT, KRAS, KRT17, LRP1, MAD1L1, MAP2K1, MCC, MDM2, MEN1, MLH1, MLH3, MSH2, MSH6, MTAP, NBN, NF1, NF2, NOTCH3, NRAS, PAX3, PAX7, PDE11A, PDGFB,
PDGFRB, PDGFRL, PIK3CA, PLA2G2A, PLCD1, PMS1, PMS2, PRDM10, PRKAR1A, PRLR, PTCH1, PTCH2, PTEN, PTPN11, PTPN12, PTPRJ, RAD54B, REST, RSPRY1, SDHA, SDHB, SDHC, SLC67A1, SMARCB1, SMARCE1,
SMO, SOS1, SPRED1, SPTBN1, SRC, SSX1, SUFU, TERT, TGFBR2, TLR2, TRAF7, TRIP13, TSC1, TSC2, ZNF862
